posterior midgut primordium (part 2 of 4)
Drosophila melanogaster, Alliance of Genome Resources curated wild-type expression

The primordium that will develop into the posterior midgut of both larva and adult. This forms from the endodermal component of the amnioproctodeal invagination when it undergoes an epithelial-to-mesenchymal transition during stage 10 and so becomes distinct from the hindgut primordium with which it was previously contiguous. This primordium forms two lobes that extend laterally on either side of the yolk. During early stage 11, the interstitial cell precursors delaminate from the tip of the primordium. During stage 11/12 the precursors of the adult posterior midgut become distinct and the remaining primordium undergoes a mesenchymal to epithelial transition after which (during stage 12) fusion of anterior and posterior midgut primordia begins, forming the fused midgut primordium.

Identifier: FBbt:10005329
Parent terms: is a embryonic/larval midgut primordium; is a posterior endoderm derivative; part of late extended germ band embryo

Genes expressed here, continued:
- CG4565: (embryonic stage 12, RNA in situ); (embryonic stage 11, RNA in situ)
- CG4612: (embryonic stage 12, RNA in situ); (embryonic stage 11, RNA in situ)
- CG4619: (embryonic stage 11, RNA in situ); (embryonic stage 12, RNA in situ)
- CG4627: (embryonic stage 12, RNA in situ); (embryonic stage 11, RNA in situ)
- CG46280: (embryonic stage 11, RNA in situ); (embryonic stage 12, RNA in situ)
- CG4679: (embryonic stage 11, RNA in situ); (embryonic stage 12, RNA in situ)
- CG4882: (embryonic stage 11, RNA in situ); (embryonic stage 12, RNA in situ)
- CG4951: (embryonic stage 11, RNA in situ); (embryonic stage 12, RNA in situ)
- CG4968: (embryonic stage 12, RNA in situ); (embryonic stage 11, RNA in situ)
- CG4972: (embryonic stage 12, RNA in situ); (embryonic stage 11, RNA in situ)
- CG5021: (embryonic stage 11, RNA in situ); (embryonic stage 12, RNA in situ)
- CG5033: (embryonic stage 12, RNA in situ); (embryonic stage 11, RNA in situ)
- CG5114: (embryonic stage 12, RNA in situ); (embryonic stage 11, RNA in situ)
- CG5290: (embryonic stage 11, RNA in situ); (embryonic stage 12, RNA in situ)
- CG5292: (embryonic stage 12, RNA in situ); (embryonic stage 11, RNA in situ)
- CG5498: (embryonic stage 11, RNA in situ); (embryonic stage 12, RNA in situ)
- CG5504 (uncharacterized protein): (embryonic stage 11, RNA in situ); (embryonic stage 12, RNA in situ)
- CG5532: (embryonic stage 12, RNA in situ); (embryonic stage 11, RNA in situ)
- CG5567: (embryonic stage 11, RNA in situ); (embryonic stage 12, RNA in situ)
- CG5641: (embryonic stage 12, RNA in situ); (embryonic stage 11, RNA in situ)
- CG5645: (embryonic stage 11, RNA in situ); (embryonic stage 12, RNA in situ)
- CG5800: (embryonic stage 11, RNA in situ); (embryonic stage 12, RNA in situ)
- CG5819: (embryonic stage 12, RNA in situ); (embryonic stage 11, RNA in situ)
- CG5849: (embryonic stage 11, RNA in situ); (embryonic stage 12, RNA in situ)
- CG5885: (embryonic stage 11, RNA in situ); (embryonic stage 12, RNA in situ)
- CG5989: (embryonic stage 11, RNA in situ); (embryonic stage 12, RNA in situ)
- CG6028: (embryonic stage 11, RNA in situ); (embryonic stage 12, RNA in situ)
- CG6051: (embryonic stage 11, RNA in situ); (embryonic stage 12, RNA in situ)
- CG6180: (embryonic stage 11, RNA in situ); (embryonic stage 12, RNA in situ)
- CG6340: (embryonic stage 12, RNA in situ); (embryonic stage 11, RNA in situ)
- CG6345: (embryonic stage 11, RNA in situ); (embryonic stage 12, RNA in situ)
- CG6465: (embryonic stage 12, RNA in situ); (embryonic stage 11, RNA in situ)
- CG6565 (uncharacterized protein): (embryonic stage 11, RNA in situ); (embryonic stage 12, RNA in situ)
- CG6659: (embryonic stage 11, RNA in situ); (embryonic stage 12, RNA in situ)
- CG6695: (embryonic stage 11, RNA in situ); (embryonic stage 12, RNA in situ)
- CG6766: (embryonic stage 11, RNA in situ); (embryonic stage 12, RNA in situ)
- CG6769: (embryonic stage 11, RNA in situ); (embryonic stage 12, RNA in situ)
- CG6830: (embryonic stage 11, RNA in situ); (embryonic stage 12, RNA in situ)
- CG6891: (embryonic stage 12, RNA in situ); (embryonic stage 11, RNA in situ)
- CG6937: (embryonic stage 11, RNA in situ); (embryonic stage 12, RNA in situ)
- CG6984 (uncharacterized protein): (embryonic stage 8, RNA in situ) PMID:15304339; (embryonic stage 7, RNA in situ) PMID:15304339; 1 more
- CG7006: (embryonic stage 11, RNA in situ); (embryonic stage 12, RNA in situ)
- CG7044: (embryonic stage 12, RNA in situ); (embryonic stage 11, RNA in situ)
- CG7071: (embryonic stage 11, RNA in situ); (embryonic stage 12, RNA in situ)
- CG7182: (embryonic stage 11, RNA in situ); (embryonic stage 12, RNA in situ)
- CG7215 (uncharacterized protein): (embryonic stage 12, RNA in situ); (embryonic stage 11, RNA in situ)
- CG7227: (embryonic stage 12, RNA in situ); (embryonic stage 11, RNA in situ)
- CG7379: (embryonic stage 12, RNA in situ); (embryonic stage 11, RNA in situ)
- CG7457 (uncharacterized protein): (embryonic stage 11, RNA in situ); (embryonic stage 12, RNA in situ)
- CG7519: (embryonic stage 11, RNA in situ); (embryonic stage 12, RNA in situ)
- CG7536: (embryonic stage 12, RNA in situ); (embryonic stage 11, RNA in situ)
- CG7702: (embryonic stage 12, RNA in situ); (embryonic stage 11, RNA in situ)
- CG7766 (uncharacterized protein): (embryonic stage 11, RNA in situ); (embryonic stage 12, RNA in situ)
- CG7800: (embryonic stage 11, RNA in situ); (embryonic stage 12, RNA in situ)
- CG7841: (embryonic stage 12, RNA in situ); (embryonic stage 11, RNA in situ)
- CG7889: (embryonic stage 12, RNA in situ); (embryonic stage 11, RNA in situ)
- CG7920: (embryonic stage 11, RNA in situ); (embryonic stage 12, RNA in situ)
- CG7943 (uncharacterized protein): (embryonic stage 11, RNA in situ); (embryonic stage 12, RNA in situ)
- CG7987: (embryonic stage 12, RNA in situ); (embryonic stage 11, RNA in situ)
- CG7992: (embryonic stage 11, RNA in situ); (embryonic stage 12, RNA in situ)
- CG8010: (embryonic stage 11, RNA in situ); (embryonic stage 12, RNA in situ)
- CG8034: (embryonic stage 12, RNA in situ); (embryonic stage 11, RNA in situ)
- CG8036: (embryonic stage 11, RNA in situ); (embryonic stage 12, RNA in situ)
- CG8064: (embryonic stage 11, RNA in situ); (embryonic stage 12, RNA in situ)
- CG8067: (embryonic stage 11, RNA in situ); (embryonic stage 12, RNA in situ)
- CG8142: (embryonic stage 12, RNA in situ); (embryonic stage 11, RNA in situ)
- CG8149: (embryonic stage 12, RNA in situ); (embryonic stage 11, RNA in situ)
- CG8229: (embryonic stage 12, RNA in situ); (embryonic stage 11, RNA in situ)
- CG8230: (embryonic stage 12, RNA in situ); (embryonic stage 11, RNA in situ)
- CG8289: (embryonic stage 12, RNA in situ); (embryonic stage 11, RNA in situ)
- CG8319: (embryonic stage 12, RNA in situ); (embryonic stage 11, RNA in situ)
- CG8353: (embryonic stage 11, RNA in situ); (embryonic stage 12, RNA in situ)
- CG8366: (embryonic stage 11, RNA in situ); (embryonic stage 12, RNA in situ)
- CG8414: (embryonic stage 11, RNA in situ); (embryonic stage 12, RNA in situ)
- CG8461: (embryonic stage 12, RNA in situ); (embryonic stage 11, RNA in situ)
- CG8468: (embryonic stage 11, RNA in situ); (embryonic stage 12, RNA in situ)
- CG8531: (embryonic stage 11, RNA in situ); (embryonic stage 12, RNA in situ)
- CG8545: (embryonic stage 11, RNA in situ); (embryonic stage 12, RNA in situ)
- CG8611: (embryonic stage 12, RNA in situ); (embryonic stage 11, RNA in situ)
- CG8635: (embryonic stage 11, RNA in situ); (embryonic stage 12, RNA in situ)
- CG8646: (embryonic stage 11, RNA in situ); (embryonic stage 12, RNA in situ)
- CG8728: (embryonic stage 11, RNA in situ); (embryonic stage 12, RNA in situ)
- CG8778: (embryonic stage 11, RNA in situ); (embryonic stage 12, RNA in situ)
- CG8788: (embryonic stage 11, RNA in situ); (embryonic stage 12, RNA in situ)
- CG8818: (embryonic stage 12, RNA in situ); (embryonic stage 11, RNA in situ)
- CG9119: (embryonic stage 12, RNA in situ); (embryonic stage 11, RNA in situ)
- CG9123: (embryonic stage 12, RNA in situ); (embryonic stage 11, RNA in situ)
- CG9143: (embryonic stage 12, RNA in situ); (embryonic stage 11, RNA in situ)
- CG9300: (embryonic stage 11, RNA in situ); (embryonic stage 12, RNA in situ)
- CG9302: (embryonic stage 11, RNA in situ); (embryonic stage 12, RNA in situ)
- CG9330: (embryonic stage 11, RNA in situ); (embryonic stage 12, RNA in situ)
- CG9346: (embryonic stage 12, RNA in situ); (embryonic stage 11, RNA in situ)
- CG9467: (embryonic stage 11, RNA in situ); (embryonic stage 12, RNA in situ)
- CG9515: (embryonic stage 12, RNA in situ); (embryonic stage 11, RNA in situ)
- CG9588: (embryonic stage 12, RNA in situ); (embryonic stage 11, RNA in situ)
- CG9630: (embryonic stage 11, RNA in situ); (embryonic stage 12, RNA in situ)
- CG9667: (embryonic stage 12, RNA in situ); (embryonic stage 11, RNA in situ)
- CG9705: (embryonic stage 11, RNA in situ); (embryonic stage 12, RNA in situ)
- CG9799 (uncharacterized protein): (embryonic stage 12, RNA in situ); (embryonic stage 11, RNA in situ)
- CG9837 (uncharacterized protein): (embryonic stage 11, RNA in situ); (embryonic stage 12, RNA in situ)
- Chchd3: (embryonic stage 11, RNA in situ); (embryonic stage 12, RNA in situ)
- Chd64: (embryonic stage 12, RNA in situ); (embryonic stage 11, RNA in situ)
- cher: (embryonic stage 11, RNA in situ); (embryonic stage 12, RNA in situ)
- CHES-1-like: (embryonic stage 12, RNA in situ); (embryonic stage 11, RNA in situ)
- chif: (embryonic stage 12, RNA in situ); (embryonic stage 11, RNA in situ)
- chk: (embryonic stage 11, RNA in situ); (embryonic stage 12, RNA in situ)
- CHOp24: (embryonic stage 12, RNA in situ); (embryonic stage 11, RNA in situ)
- Ciao1: (embryonic stage 12, RNA in situ); (embryonic stage 11, RNA in situ)
- Cip4: (embryonic stage 12, RNA in situ); (embryonic stage 11, RNA in situ)
- ClpP: (embryonic stage 12, RNA in situ); (embryonic stage 11, RNA in situ)
- ClpX: (embryonic stage 11, RNA in situ); (embryonic stage 12, RNA in situ)
- clu: (embryonic stage 11, RNA in situ); (embryonic stage 12, RNA in situ)
- Cnb: (embryonic stage 11, RNA in situ); (embryonic stage 12, RNA in situ)
- CNBP: (embryonic stage 12, RNA in situ); (embryonic stage 11, RNA in situ)
- cnc: (embryonic stage 12, RNA in situ); (embryonic stage 11, RNA in situ)
- Cndp2: (embryonic stage 12, RNA in situ); (embryonic stage 11, RNA in situ)
- Cog4: (embryonic stage 12, RNA in situ); (embryonic stage 11, RNA in situ)
- Cog6: (embryonic stage 11, RNA in situ); (embryonic stage 12, RNA in situ)
- comm2 (comm2): (embryonic stage 12, RNA in situ); (embryonic stage 11, RNA in situ)
- Coprox: (embryonic stage 11, RNA in situ); (embryonic stage 12, RNA in situ)
- Coq8: (embryonic stage 12, RNA in situ); (embryonic stage 11, RNA in situ)
- Cortactin (cortactin): (embryonic stage 12, RNA in situ); (embryonic stage 11, RNA in situ)
- Cox10: (embryonic stage 12, RNA in situ); (embryonic stage 11, RNA in situ)
- COX4: (embryonic stage 11, RNA in situ); (embryonic stage 12, RNA in situ)
- COX5B: (embryonic stage 12, RNA in situ); (embryonic stage 11, RNA in situ)
- COX7B: (embryonic stage 11, RNA in situ); (embryonic stage 12, RNA in situ)
- cpb: (embryonic stage 11, RNA in situ); (embryonic stage 12, RNA in situ)
- Cpr: (embryonic stage 11, RNA in situ); (embryonic stage 12, RNA in situ)
- Cpr47Ee: (embryonic stage 11, RNA in situ); (embryonic stage 12, RNA in situ)
- Cpsf100: (embryonic stage 12, RNA in situ); (embryonic stage 11, RNA in situ)
- Cpsf6: (embryonic stage 11, RNA in situ); (embryonic stage 12, RNA in situ)
- Cpsf73 (Cleavage and polyadenylation specificity factor 73): (embryonic stage 11, RNA in situ); (embryonic stage 12, RNA in situ)
- crol: (embryonic stage 11, RNA in situ); (embryonic stage 12, RNA in situ)
- Csl4: (embryonic stage 12, RNA in situ); (embryonic stage 11, RNA in situ)
- Cth (Cystathionine gamma-lyase): (embryonic stage 11, RNA in situ); (embryonic stage 12, RNA in situ)
- ctp: (embryonic stage 12, RNA in situ); (embryonic stage 11, RNA in situ)
- Ctps (CTP synthase): (embryonic stage 11, RNA in situ); (embryonic stage 12, RNA in situ)
- Ctr9: (embryonic stage 11, RNA in situ); (embryonic stage 12, RNA in situ)
- Cul1: (embryonic stage 11, RNA in situ); (embryonic stage 12, RNA in situ)
- Cul3: (embryonic stage 12, RNA in situ); (embryonic stage 11, RNA in situ)
- cwo: (embryonic stage 12, RNA in situ) PMID:11404084; (embryonic stage 12, RNA in situ); 3 more
- CycA: (embryonic stage 12, RNA in situ); (embryonic stage 11, RNA in situ)
- CYLD: (embryonic stage 12, immunohistochemistry) PMID:17553907
- Cyp1: (embryonic stage 11, RNA in situ); (embryonic stage 12, RNA in situ)
- Cyt-b5: (embryonic stage 12, RNA in situ); (embryonic stage 11, RNA in situ)
- Cyt-c1: (embryonic stage 12, RNA in situ); (embryonic stage 11, RNA in situ)
- dap: (embryonic stage 12, RNA in situ); (embryonic stage 11, RNA in situ); 1 more
- dbe: (embryonic stage 11, RNA in situ); (embryonic stage 12, RNA in situ)
- Dbp21E2 (DEAD box protein 21E2): (embryonic stage 12, RNA in situ); (embryonic stage 11, RNA in situ)
- dco: (embryonic stage 12, RNA in situ); (embryonic stage 11, RNA in situ)
- Dcp-1: (embryonic stage 12, RNA in situ); (embryonic stage 11, RNA in situ)
- DCTN2-p50: (embryonic stage 12, RNA in situ); (embryonic stage 11, RNA in situ)
- Deaf1: (embryonic stage 12, RNA in situ); (embryonic stage 11, RNA in situ)
- Debcl (Death executioner Bcl-2): (embryonic stage 11, RNA in situ) PMID:10684252
- Delta: (embryonic stage 12, RNA in situ); (embryonic stage 11, RNA in situ)
- deltaCOP: (embryonic stage 11, RNA in situ); (embryonic stage 12, RNA in situ)
- Dera: (embryonic stage 11, RNA in situ); (embryonic stage 12, RNA in situ)
- Desat1 (Desaturase 1): (embryonic stage 12, RNA in situ); (embryonic stage 11, RNA in situ)
- Dhpr: (embryonic stage 12, RNA in situ); (embryonic stage 11, RNA in situ)
- dind: (embryonic stage 12, RNA in situ); (embryonic stage 11, RNA in situ)
- Dlc90F: (embryonic stage 11, RNA in situ); (embryonic stage 12, RNA in situ)
- Dld: (embryonic stage 11, RNA in situ); (embryonic stage 12, RNA in situ)
- DNaseII: (embryonic stage 12, RNA in situ); (embryonic stage 11, RNA in situ)
- dnk: (embryonic stage 11, RNA in situ); (embryonic stage 12, RNA in situ)
- Dnz1: (embryonic stage 12, RNA in situ); (embryonic stage 11, RNA in situ)
- dock: (embryonic stage 11, RNA in situ); (embryonic stage 12, RNA in situ)
- Dok (Downstream of kinase): (embryonic stage 12, RNA in situ) PMID:16339186; (embryonic stage 9, RNA in situ) PMID:16339186; 2 more
- dop: (embryonic stage 11, RNA in situ); (embryonic stage 12, RNA in situ)
- Dp (DP transcription factor): (embryonic stage 12, RNA in situ); (embryonic stage 11, RNA in situ)
- Dp1: (embryonic stage 12, RNA in situ); (embryonic stage 11, RNA in situ)
- Dph1: (embryonic stage 11, RNA in situ); (embryonic stage 12, RNA in situ)
- Dph2: (embryonic stage 11, RNA in situ); (embryonic stage 12, RNA in situ)
- Dph5: (embryonic stage 12, RNA in situ); (embryonic stage 11, RNA in situ)
- dpn: (embryonic stage 11, RNA in situ); (embryonic stage 12, RNA in situ)
- DppIII: (embryonic stage 12, RNA in situ); (embryonic stage 11, RNA in situ)
- Dred: (embryonic stage 12, RNA in situ); (embryonic stage 11, RNA in situ)
- Drice: (embryonic stage 12, RNA in situ); (embryonic stage 11, RNA in situ)
- drk: (embryonic stage 12, RNA in situ); (embryonic stage 11, RNA in situ)
- drl: (embryonic stage 12, RNA in situ); (embryonic stage 11, RNA in situ)
- Dtwd2: (embryonic stage 11, RNA in situ); (embryonic stage 12, RNA in situ)
- dUTPase: (embryonic stage 11, RNA in situ); (embryonic stage 12, RNA in situ)
- dve: (embryonic stage 11, RNA in situ); (embryonic stage 12, RNA in situ) PMID:10349623; 1 more
- Dyb: (embryonic stage 8, RNA in situ) PMID:15161095
- Dyrk2: (embryonic stage 12, RNA in situ); (embryonic stage 11, RNA in situ)
- Dys: (embryonic stage 13, RNA in situ) PMID:15161095; (embryonic stage 12, RNA in situ) PMID:15161095; 2 more
- E(spl)m2-BFM: (embryonic stage 11, RNA in situ); (embryonic stage 12, RNA in situ)
- E(spl)m3-HLH: (embryonic stage 11, RNA in situ); (embryonic stage 12, RNA in situ)
- E(spl)m4-BFM: (embryonic stage 10, RNA in situ) PMID:16453817
- E(spl)m5-HLH: (embryonic stage 10, RNA in situ) PMID:16453817
- E(spl)m7-HLH: (embryonic stage 10, RNA in situ) PMID:16453817
- E(spl)m8-HLH (Enhancer of split m8, helix-loop-helix): (embryonic stage 12, RNA in situ); (embryonic stage 11, RNA in situ); 1 more
- e(y)3 (enhancer of yellow 3): (embryonic stage 11, RNA in situ); (embryonic stage 12, RNA in situ)
- E(z): (embryonic stage 12, RNA in situ); (embryonic stage 11, RNA in situ)
- E2f1: (embryonic stage 11, RNA in situ); (embryonic stage 12, RNA in situ)
- E2f2: (embryonic stage 11, RNA in situ); (embryonic stage 12, RNA in situ)
- ebd1: (embryonic stage 12, RNA in situ); (embryonic stage 11, RNA in situ)
- eco: (embryonic stage 12, RNA in situ); (embryonic stage 11, RNA in situ)
- eEF1delta: (embryonic stage 12, RNA in situ); (embryonic stage 11, RNA in situ)
- Egfrap: (embryonic stage 11, RNA in situ); (embryonic stage 12, RNA in situ)
- Egm: (embryonic stage 12, RNA in situ); (embryonic stage 11, RNA in situ)
- eIF2Bdelta: (embryonic stage 12, RNA in situ); (embryonic stage 11, RNA in situ)
- eIF2D: (embryonic stage 12, RNA in situ); (embryonic stage 11, RNA in situ)
- eIF2γ: (embryonic stage 11, RNA in situ); (embryonic stage 12, RNA in situ)
- eIF3b: (embryonic stage 11, RNA in situ); (embryonic stage 12, RNA in situ)
- eIF3e (eukaryotic translation initiation factor 3 subunit e): (embryonic stage 12, RNA in situ); (embryonic stage 11, RNA in situ)
- eIF3g1: (embryonic stage 11, RNA in situ); (embryonic stage 12, RNA in situ)
- eIF3j: (embryonic stage 11, RNA in situ); (embryonic stage 12, RNA in situ)
- eIF4E1: (embryonic stage, RNA in situ) PMID:9065696; (embryonic stage 12, RNA in situ); 1 more
- eIF4EHP: (embryonic stage 11, RNA in situ); (embryonic stage 12, RNA in situ)
- eIF5: (embryonic stage 12, RNA in situ); (embryonic stage 11, RNA in situ)
- eIF6: (embryonic stage 11, RNA in situ); (embryonic stage 12, RNA in situ)
- Eip63E: (embryonic stage 12, RNA in situ); (embryonic stage 11, RNA in situ); 1 more
- EloB: (embryonic stage 12, RNA in situ); (embryonic stage 11, RNA in situ)
- Elp1: (embryonic stage 12, RNA in situ); (embryonic stage 11, RNA in situ)
- Elp2: (embryonic stage 12, RNA in situ); (embryonic stage 11, RNA in situ)
- Elp3: (embryonic stage 12, RNA in situ); (embryonic stage 11, RNA in situ)
- Elp4: (embryonic stage 12, RNA in situ); (embryonic stage 11, RNA in situ)
- emb: (embryonic stage 12, RNA in situ); (embryonic stage 11, RNA in situ)
- emc: (embryonic stage 10, RNA in situ) PMID:7956831; (embryonic stage 9, RNA in situ) PMID:7956831; 3 more
- emei: (embryonic stage 11, RNA in situ); (embryonic stage 12, RNA in situ)
- EndoG: (embryonic stage 12, RNA in situ); (embryonic stage 11, RNA in situ)
- Epp: (embryonic stage 11, RNA in situ); (embryonic stage 12, RNA in situ)
- eRF3: (embryonic stage 12, RNA in situ); (embryonic stage 11, RNA in situ)
- ergic53: (embryonic stage 12, RNA in situ); (embryonic stage 11, RNA in situ)
- ERR: (embryonic stage 12, RNA in situ); (embryonic stage 11, RNA in situ)
- esg: (embryonic stage 11, RNA in situ); (embryonic stage 12, RNA in situ)
- Etfb: (embryonic stage 11, RNA in situ); (embryonic stage 12, RNA in situ)
- Etl1: (embryonic stage 11, RNA in situ); (embryonic stage 12, RNA in situ)
- Ets97D: (embryonic stage 9, RNA in situ) PMID:1577186; (embryonic stage 10, RNA in situ) PMID:1577186; 3 more
- exd: (embryonic stage 11, RNA in situ); (embryonic stage 12, RNA in situ)
- exex: (embryonic stage 12, RNA in situ); (embryonic stage 11, RNA in situ)
- f-cup: (embryonic stage 11, RNA in situ); (embryonic stage 12, RNA in situ)
- Fak: (embryonic stage 10, immunohistochemistry) PMID:10585440
- Fas1: (embryonic stage, immunohistochemistry) PMID:1638985
- Fdh: (embryonic stage 11, RNA in situ); (embryonic stage 12, RNA in situ)
- Fdx2: (embryonic stage 12, RNA in situ); (embryonic stage 11, RNA in situ)
- FeCH: (embryonic stage 12, RNA in situ); (embryonic stage 11, RNA in situ)
- feo: (embryonic stage 12, RNA in situ); (embryonic stage 11, RNA in situ)
- Fib (Fibrillarin): (embryonic stage 11, RNA in situ); (embryonic stage 12, RNA in situ)
- Fkbp39: (embryonic stage 12, RNA in situ); (embryonic stage 11, RNA in situ)
- Fkbp59: (embryonic stage 12, RNA in situ); (embryonic stage 11, RNA in situ)
- fkh: (embryonic stage 12, in situ reporter) PMID:1969795; (embryonic stage 12, immunohistochemistry) PMID:1969795; 5 more
- Fmo-2: (embryonic stage 12, RNA in situ); (embryonic stage 11, RNA in situ)
- fog: (embryonic stage 5, RNA in situ) PMID:8137424
- fok: (embryonic stage 12, RNA in situ); (embryonic stage 11, RNA in situ)
- FoxK: (embryonic stage 11, RNA in situ); (embryonic stage 12, RNA in situ)
- foxo: (embryonic stage 12, RNA in situ); (embryonic stage 11, RNA in situ)
- fra: (embryonic stage 12, RNA in situ); (embryonic stage 11, RNA in situ)
- frj: (embryonic stage 12, RNA in situ); (embryonic stage 11, RNA in situ)
- fs(1)h: (embryonic stage 12, RNA in situ); (embryonic stage 11, RNA in situ)
- fz2: (embryonic stage 10, RNA in situ) PMID:8717036; (embryonic stage 10, immunohistochemistry) PMID:8717036
- fzr: (embryonic stage 11, RNA in situ) PMID:9288747
- GAA1: (embryonic stage 12, RNA in situ); (embryonic stage 11, RNA in situ)
- Gabat: (embryonic stage 12, RNA in situ); (embryonic stage 11, RNA in situ)
- Gale: (embryonic stage 11, RNA in situ); (embryonic stage 12, RNA in situ)
- Galphaq: (embryonic stage 11, RNA in situ); (embryonic stage 12, RNA in situ)
- Galphas: (embryonic stage 11, RNA in situ); (embryonic stage 12, RNA in situ)
- Galt: (embryonic stage 11, RNA in situ); (embryonic stage 12, RNA in situ)
- Gar1: (embryonic stage 11, RNA in situ); (embryonic stage 12, RNA in situ)
- Gart: (embryonic stage 11, RNA in situ); (embryonic stage 12, RNA in situ)
- GATAe: (embryonic stage 12, RNA in situ); (embryonic stage 11, RNA in situ)
- Gbeta13F: (embryonic stage 12, RNA in situ); (embryonic stage 11, RNA in situ)
- Gbs-70E: (embryonic stage 11, RNA in situ); (embryonic stage 12, RNA in situ)
- gcl: (embryonic stage 11, RNA in situ); (embryonic stage 12, RNA in situ)
- Gclc: (embryonic stage 11, RNA in situ); (embryonic stage 12, RNA in situ)
- Gcn2: (embryonic stage 10, RNA in situ) PMID:9139706; (embryonic stage 9, RNA in situ) PMID:9139706; 3 more
- Gcn5: (embryonic stage 12, RNA in situ); (embryonic stage 11, RNA in situ)
- Gdh: (embryonic stage 15, RNA in situ) PMID:10992165; (embryonic stage 15, immunohistochemistry) PMID:10992165; 12 more
- GEFmeso: (embryonic stage 11, RNA in situ); (embryonic stage 12, RNA in situ)
- gem: (embryonic stage 12, RNA in situ); (embryonic stage 11, RNA in situ)
- Gem2: (embryonic stage 12, RNA in situ); (embryonic stage 11, RNA in situ)
- geminin: (embryonic stage 12, RNA in situ); (embryonic stage 11, RNA in situ)
- Gfat2: (embryonic stage 11, RNA in situ); (embryonic stage 12, RNA in situ)
- Gk1: (embryonic stage 11, RNA in situ); (embryonic stage 12, RNA in situ)
- Glg1: (embryonic stage 11, RNA in situ); (embryonic stage 12, RNA in situ)
- glob1: (embryonic stage 9, immunohistochemistry) PMID:26426154; (embryonic stage 7, RNA in situ) PMID:26426154; 12 more
- Glos: (embryonic stage 12, RNA in situ); (embryonic stage 11, RNA in situ)
- GluRIIC: (embryonic stage 12, RNA in situ); (embryonic stage 11, RNA in situ)
- Glut4EF: (embryonic stage 12, RNA in situ); (embryonic stage 11, RNA in situ)
- GlyRS: (embryonic stage 11, RNA in situ); (embryonic stage 12, RNA in situ)
- Glys: (embryonic stage 12, RNA in situ); (embryonic stage 11, RNA in situ)
- Gmd: (embryonic stage 12, RNA in situ); (embryonic stage 11, RNA in situ)
- Gmppa: (embryonic stage 12, RNA in situ); (embryonic stage 11, RNA in situ)
- Gmppb: (embryonic stage 11, RNA in situ); (embryonic stage 12, RNA in situ)
- Gpo1: (embryonic stage 12, RNA in situ); (embryonic stage 11, RNA in situ)
- grau (grauzone): (embryonic stage 12, RNA in situ); (embryonic stage 11, RNA in situ)
- Grip: (embryonic stage 12, RNA in situ); (embryonic stage 11, RNA in situ)
- grn: (embryonic stage 14, RNA in situ) PMID:7559649; (embryonic stage 12, RNA in situ) PMID:7559649; 8 more
- Grx5: (embryonic stage 12, RNA in situ); (embryonic stage 11, RNA in situ)
- GstD1: (embryonic stage 12, RNA in situ); (embryonic stage 11, RNA in situ); 1 more
- GstD3: (embryonic stage 11, RNA in situ); (embryonic stage 12, RNA in situ)
- GstE12: (embryonic stage 12, RNA in situ); (embryonic stage 11, RNA in situ)
- GstE7: (embryonic stage 11, RNA in situ); (embryonic stage 12, RNA in situ)
- GstO2: (embryonic stage 11, RNA in situ); (embryonic stage 12, RNA in situ)
- GstS1: (embryonic stage 11, RNA in situ); (embryonic stage 12, RNA in situ)
- gwl: (embryonic stage 12, RNA in situ); (embryonic stage 11, RNA in situ)
- Hacd2: (embryonic stage 11, RNA in situ); (embryonic stage 12, RNA in situ)
- Hacl: (embryonic stage 11, RNA in situ); (embryonic stage 12, RNA in situ)
- Hayan: (embryonic stage 12, RNA in situ); (embryonic stage 11, RNA in situ)
- HDAC1: (embryonic stage 11, RNA in situ); (embryonic stage 12, RNA in situ)
- hfp: (embryonic stage 11, RNA in situ); (embryonic stage 12, RNA in situ)
- hfw: (embryonic stage 12, RNA in situ); (embryonic stage 11, RNA in situ)
- HGTX: (embryonic stage 12, RNA in situ); (embryonic stage 11, RNA in situ)
- HHEX: (embryonic stage 12, RNA in situ); (embryonic stage 11, RNA in situ)
- Hibch: (embryonic stage 11, RNA in situ); (embryonic stage 12, RNA in situ)
- His2Av (Histone H2A variant): (embryonic stage 11, RNA in situ); (embryonic stage 12, RNA in situ)
- Hk: (embryonic stage 12, RNA in situ); (embryonic stage 11, RNA in situ)
- hkb: (embryonic stage 6, RNA in situ) PMID:17190812; (embryonic stage 5, RNA in situ) PMID:17190812
- Hmu: (embryonic stage 12, RNA in situ); (embryonic stage 11, RNA in situ)
- Hnf4 (Hepatocyte nuclear factor 4): (embryonic stage 12, RNA in situ); (embryonic stage 11, RNA in situ) PMID:8440243; 1 more
- hoka: (embryonic stage 12, RNA in situ); (embryonic stage 11, RNA in situ)
- homer: (embryonic stage 11, RNA in situ); (embryonic stage 12, RNA in situ)
- Hph (HIF prolyl hydroxylase): (embryonic stage 12, RNA in situ); (embryonic stage 11, RNA in situ)
- HPS4: (embryonic stage 12, RNA in situ); (embryonic stage 11, RNA in situ)
